subpallium development
Danio rerio, Gene Ontology annotations

The process whose specific outcome is the progression of the subpallium over time, from its formation to the mature structure. The subpallium is the base region of the telencephalon.

Identifier: GO:0021544
Parent terms: is a animal gross anatomical part developmental process; part of telencephalon development
Aspect: biological process
Evidence codes: IMP mutant phenotype

Genes annotated directly (1):
- fgf16 (fibroblast growth factor 16): acts upstream of or within, IMP PMID:25357195
